Organism: Caenorhabditis elegans
Source: WormEnrichr library Coexpression Predicted GO Cellular Component 2018
Set type: genes predicted for the term from their co-expression with genes already linked to it

Genes (200):
abts-1, abts-3, acr-12, acr-14, acr-15, acr-19, acr-2, acr-9, amt-2, amt-3, avr-14, B0198.3, C09G1.4, cal-4, camt-1, casy-1, cccp-1, cdk-14, cdkl-1, ceh-18, ceh-23, ceh-24, cfi-1, cha-1, che-12,
che-2, che-3, cho-1, ckk-1, clh-2, cmk-1, ctbp-1, cup-4, cwp-5, daf-38, daf-5, dat-1, deg-3, des-2, dgk-1, dop-1, dop-2, dop-3, dop-5, dop-6, dyc-1, dyn-1, egl-2, egl-21, egl-23,
egl-3, egl-36, egl-47, exc-7, exp-1, F43C9.2, feh-1, gar-1, gar-2, gar-3, gcy-18, gcy-8, glc-3, glc-4, glr-1, gnrr-4, gpa-2, gpa-3, gpa-7, hif-1, ida-1, inpp-1, jnk-1, kin-2, kin-29,
klp-13, klp-4, klu-1, klu-2, lad-2, lev-1, lev-10, lfi-1, lgc-12, lgc-24, lgc-26, lgc-30, lgc-36, lgc-37, lgc-38, lgc-39, lgc-4, lgc-41, lgc-46, lgc-50, lgc-55, lgc-56, lgc-57, lgc-58, lim-4,
lim-9, lin-14, lite-1, lron-14, mapk-15, mec-12, mec-17, mec-3, mec-4, mec-7, mgl-2, mgl-3, mod-1, mps-1, mpz-1, ncx-4, ncx-5, nhr-258, nhr-6, nlg-1, nmr-1, npr-1, npr-16, npr-18, npr-26,
npr-27, npr-28, npr-3, npr-4, odr-2, osm-10, osm-5, pag-3, pcdr-1, pef-1, plx-2, ptl-1, ptp-1, qui-1, rab-3, rig-3, rpm-1, sad-1, scd-2, seb-3, ser-2, ser-3, ser-7, shw-1, shw-3,
slo-2, sng-1, sol-1, ssu-1, sta-1, sulp-1, syg-1, T08G11.3, tax-6, tba-5, tbc-16, tbc-8, tmc-1, trk-1, trp-1, trp-2, tsp-7, twk-17, twk-29, twk-3, twk-39, twk-43, twk-7, tyra-2, tyra-3,
ubc-17, ubc-21, unc-1, unc-10, unc-103, unc-104, unc-119, unc-16, unc-17, unc-18, unc-25, unc-30, unc-31, unc-38, unc-4, unc-46, unc-49, unc-58, unc-64, unc-73, unc-77, unc-79, unc-80, unc-86, zfh-2

Set: cation channel complex (GO:0034703)
